Organism: Macaca mulatta
Source: Gene Ontology annotations
Aspect: biological process
Evidence codes: IEA electronic annotation

Genes annotated directly (3):
- HAVCR2 (hepatitis A virus cellular receptor 2): involved in, IEA
- ARG2 (arginase 2): involved in, IEA
- MAPKBP1 (mitogen-activated protein kinase binding protein 1): involved in, IEA

Further genes annotated to more specific terms (1):
SPINK5

GO term: negative regulation of defense response to bacterium
Any process that stops, prevents or reduces the frequency, rate or extent of defense response to bacterium.
Identifier: GO:1900425
Synonyms: down regulation of defence response to bacteria; down regulation of defence response to bacterium; down regulation of defense response to bacteria; down regulation of defense response to bacterium; down-regulation of defence response to bacteria; down-regulation of defence response to bacterium
Parent terms: is a negative regulation of response to biotic stimulus; is a negative regulation of defense response; is a negative regulation of response to external stimulus; is a regulation of defense response to bacterium
Regulates: negatively regulates defense response to bacterium
Child terms with annotated genes: negative regulation of antibacterial peptide production (1)
